microRNA set: GO0007416 synapse assembly
Species: Mus musculus
Database: miEAA, miRWalk GO mature

microRNAs (32):
- mmu-let-7b-5p
- mmu-miR-124-3p
- mmu-mir-132
- mmu-miR-132-3p
- mmu-miR-136-5p
- mmu-miR-149-5p
- mmu-miR-15a-5p
- mmu-miR-16-5p
- mmu-miR-17-5p
- mmu-miR-181a-5p
- mmu-miR-18a-5p
- mmu-miR-190a-5p
- mmu-miR-19b-3p
- mmu-miR-205-5p
- mmu-miR-20a-5p
- mmu-miR-214-3p
- mmu-miR-216a-5p
- mmu-miR-217-5p
- mmu-miR-21a-5p
- mmu-miR-223-3p
- mmu-miR-24-3p
- mmu-miR-297a-5p
- mmu-miR-30e-5p
- mmu-miR-324-3p
- mmu-miR-340-5p
- mmu-miR-34b-5p
- mmu-miR-362-5p
- mmu-miR-425-5p
- mmu-miR-486a-5p
- mmu-miR-758-3p
- mmu-miR-7b-5p
- mmu-miR-9-5p
